Leptospira meyeri: curated Gene Ontology annotations
Source: UniProt-GOA
Evidence codes: EXP inferred from experiment

O-acetylhomoserine sulfhydrylase activity (molecular function, GO:0051009)
- metY (O-acetyl-L-homoserine sulfhydrylase): enables, EXP PMID:9440513; enables, EXP PMID:12832650
